CTCF_fibroblast of lung_hg19_2
Homo sapiens, Harmonizome dataset ENCODE Transcription Factor Binding Site Profiles

Set type: transcription factor binding site profile
Association: gene-transcription factor binding site profile associations by binding of transcription factor near transcription start site of gene in cell line
Measurement: transcription factor DNA-binding by ChIP-seq

Genes (2164):
ELFN2, CDKN3, LINC02870, ETV1, CMTM2, BCAS4, CRB2, AMDHD1, ASTN2, ADCK1, MRNIP, AGA, ELK4, ALKBH3, FAF2, ACOT11, DECR1, BRWD1, BAX, BAG3, CHCHD6, KNL1, EHD4, DDX46, C2orf66,
CLPP, AHCYL1, CORIN, CTDSPL2, AP3M1, ADGRE2, AREG, CRIP1, ARL6IP6, BBOX1, SAXO5, CXCL12, CEMIP, ARPC4-TTLL3, ABCA3, DZIP1L, BHMT, ABCA15P, CRKL, C15orf40, CDH13, CYP26B1, ERC1, DNAJC6, ANXA5,
C1QBP, AKAP8L, CNPPD1, ANKRD45, LINC02875, DUSP12, CD22, ALKBH5, CD320, CCDC8, CLGN, DHX9, EGLN2, ABHD3, CSHL1, ERGIC1, CDC20, AKR1B1, EPRS1, CTTNBP2NL, EGFEM1P, ALDH5A1, AKAP12, BIN1, ANGPTL2,
SAMTOR, BAZ1B, CLVS2, DCXR, CFAP44, ARID4B, CCDC88A, LINC02908, CASP3, DHRS4, CNPY1, ATP2A1, CFD, CSTF2, CAPRIN2, ELL2, CCDC149, ARMC10, DEFB121, CREB5, CCDC110, CFAP299, CIART, DCLRE1A, CCDC171,
CIB1, CXCL3, CEP85, GON7, BRAF, COX6C, CENPA, CHCHD4, ARHGAP26, NIBAN2, DNAJC22, AMPD3, ANXA4, CNST, DDIAS, BTD, CACNB3, CLU, ELP6, EPB41L4A-AS1, ASAP1-IT1, DHRS4L1, ADAMTSL2, ACAD10, EMID1,
HYCC2, CEBPB, BTBD19, CFTR, DCDC1, CCDC117, ADPGK, EDN2, API5, CCT4, DYNLL1, EPB41L4A, DRC12, DDX47, CCDC159, ATXN1, DUSP14, ATP6V1B2, CDK9, DISP2, ASL, DNER, DOP1A, DAZAP2, CHST11,
CEP104, EFNA5, ABCA1, ARSK, CTHRC1, CHMP5, SLC49A4, ACAA1, AZI2, BTG1, C9orf163, DAGLA, ARIH1, DPH2, CLNS1A, ACTN1, DOCK5, CASD1, ADAMTS9, CRTC3, CALR3, CLUHP3, EARS2, ARV1, EIF2D,
BCAM, CLN3, CLTA, RFLNA, ADAMTS1, DHRS3, CNTD1, FAM107B, ACIN1, ATP5PO, ASRGL1, ANO6, CBX6, DIRAS2, CCSER2, ATP6V1D, BAP1, EIF2B5, AGTPBP1, DENND1B, ACVR2A, POPDC1, CYB5A, DHRS1, ENOX1,
ARPC5L, DESI2, ARL6IP1, DDAH1, ACBD6, CHMP4A, ABCA2, CCNDBP1, C14orf132, RTL10, ASAH1, CFAP161, ATXN7L3, DBIL5P, ALG10B, COL6A1, CPE, C19orf25, BIK, ELMOD1, CHD9, ANKLE1, ACVR1, EVC2, DPY30,
CCDC6, CAPN1, ANKRD36B, ALG13, CNOT10, CMC2, CDH23, MIX23, DGKA, ESRRA, CT62, ENO1, CDIP1, BRPF3, AFP, RTL8A, CYP26A1, CCDC9B, CPNE2, ACTR8, ERBIN, CHLSN, CDK3, FMC1, CASP2,
EMC8, ELL, DEDD2, CDC42SE1, CTDSP1, CLEC11A, DCTPP1, ATP6V1G2, DLEC1, AGBL5, CBLL1, CARM1, BEST4, DNLZ, EIF4E2, BECN1, CUTA, MAIP1, ATP6V0E2, HROB, ERCC6, CHCT1, AGAP1, BLOC1S3, CARINH,
ALKBH4, EXPH5, BICC1, ATP7A, BICD1, CAPNS1, ECI2, CCDC97, ACBD3, APOE, DUSP23, CEACAM8, CHAC2, CCDC59, ABCC10, TRMO, BANP, EBF2, AQR, CCDC38, C22orf31, BRINP3, DEPDC5, CD46, CDC7,
CXCR5, CCDC144CP, ARL6, CEBPA, ATF1, EXTL3, ARK2N, CXXC5, CDK14, ENDOG, AHCY, CD274, COL16A1, CTSA, CELF5, ATP2B4, CDC16, DEPTOR, ARIH2, ANAPC2, AFG3L2, DTX2, POLR1G, ABHD8, CHST7,
CT45A6, CLDN12, ADPRM, ADM, FAM124A, EIF1AD, APBA3, AHDC1, ABCE1, DDOST, CORO1C, CRISPLD1, AKR1C2, DPAGT1, VCF2, CAMKMT, ANAPC7, DNAJC25-GNG10, ACAT1, CYP27B1, CHPT1, CCDC124, ANAPC10, ATP6V0A4, CHST12,
ARHGEF2, BBIP1, ELN, ARHGAP42, CLOCK, CDC73, CAMTA1, CELSR1, CRIM1, CYBRD1, EPHA1, ATF7IP, C1RL-AS1, ENC1, CATSPERT, COQ10B, C20orf96, DIS3, APAF1, ENKD1, EGFLAM, AAA1, CNOT8, D2HGDH, ACVR1C,
CAPN15, CSNK1G2, CEP70, ESPL1, CNN3, A2ML1, APBA2, DHX38, C19orf12, CYB5R3, COPS8, CDH4, CHRNA1, EAF1, CILP, EMC9, ASAP3, DENND4B, CAAP1, COLGALT2, CNOT4, EGR4, C8G, CA11, DEMA1,
EOGT, CHRNA3, CLK4, ANKRD42, EIF4E, AVPR1B, CMTM7, BICD2, CCL1, CD55, DCTN6, CXorf58, STMP1, BRCA1, ARPC4, ACOT13, BORCS6, ALMS1, CMTM3, ESR2, BLVRB, EVA1C, CDK5RAP3, ETFDH, ATM,
CDC42BPA, EPN3, ACOT7, WHRN, CCT3, ALG8, COPS5, ABHD14A, ADAMTS16, CDK2AP1, ETS2, ATAD2B, CACYBP, ARPP19, ATG16L1, DEXI, LINC03040, ARL5C, ANKRD13B, TLE5, ACCS, C1R, ACSM1, ELAVL3, EPHA5,
ASIP, COMMD8, ALKAL2, EXO1, CUL5, CIDEB, DNAI7, DCLRE1B, BNC2, C1orf56, CLTB, CEP95, DUSP16, AASS, AGO1, DUSP18, EFCAB13, DOCK3, ADRA2A, ACBD5, COX15, F2R, ATAD3A, DIP2B, ARHGEF7,
ALOXE3, CELF3, DAB2, COQ10A, ADAM15, CENPM, CNEP1R1, ALAS1, CYP51A1, ECE2, DDX3X, FAF1, ANKH, ART4, AATF, BAG1, CDKN1C, EVPLL, CLSPN, CAPN7, MUCL3, AGTRAP, EMC1, EXOSC3, ADAMTS7,
EEF2, FAM131C, DCAF17, DPYSL3, BOD1, EGFR, AIPL1, ACAD11, CCDC69, CISH, DNAAF5, TMEM267, BAZ2A, AKR7A2, ATP6V0D1, ANKRD18DP, DPP9, B3GALT6, CENPB, ENG, CAPSL, CKAP5, CSNK1A1, COL5A2, CD81,
ATP6V1C1, HOATZ, EDAR, CIAO1, ADGRB3, CDKL4, ALG3, C20orf203, FAM133B, AGBL3, E4F1, DDX6, CDIPT, AHI1, ADK, LINC02902, DUSP19, AP1B1, CALB2, ATCAY, EFEMP1, EHD3, CCDC39, ARHGAP24, VPS50,
EID1, EVC, ANKAR, DCC, CPT1B, ATP6V0C, ANKLE2, CCT7, BRD7, DGKD, ADAM19, CCDC47, CFAP418, COPS4, EPHA6, CBR4, CDCA4, CA2, CERK, CRK, BLOC1S4, DDB1, CSPP1, ACOT2, EPGN,
CEP152, ADAM32, F11R, CDC40, CASC15, CBX4, ARHGAP19-SLIT1, DEF8, ANXA6, ATXN3, CCDC18, CHEK1, CLDN23, COMMD6, ALKBH1, BTF3, ANTXR1, EIF1B, ACTC1, EIF3I, FAM241B, ANKFY1, CCDC178, EIF2B2, DPF3,
CBX8, CEP112, DMC1, RETREG3, FAM149B1, CGB1, CTBP2, CETN4P, DENND5B, ATP6V0E1, CKLF-CMTM1, CRLF3, AP4E1, AURKAIP1, ARHGAP12, ANKRD49, ATP5ME, CREG2, ECHDC2, ADRM1, CYP26C1, ACTL6A, DCP1B, ATP5F1E, ATP5PF,
AMACR, AVPR1A, S1PR3, ANKRD16, CSE1L, CYP20A1, ANKRD30BL, BTBD17, AKR1B15, EVI5L, CTPS2, ARMC12, ARHGAP27, ERBB3, COMMD2, BYSL, B3GALT4, BDKRB1, CFAP77, AGPAT5, BRD4, DHX15, DIAPH1, C3orf49, CTNNA2,
EIF3F, ELMO3, CDH11, ARMCX5-GPRASP2, CCL8, DGCR6, CRIPT, DIRAS3, C5orf63, DBP, DDR2, EML1, C1QC, CCT2, CD8A, ATP8B3, ASB9P1, ATP1B3, CMTM4, BKGD, ZNF22-AS1, CRH, CNNM3, ATP6V1A, ODR4,
EFR3B, ABHD14B, EPS8, APOC3, ARFGAP2, CAP1, DHRS7, ANKRD44, DNAAF2, ESYT1, DUSP1, ALAD, BCL2L13, ATL1, ODAPH, ECD, EPHB1, AQP7, CLMB, CXCL5, COX8A, DCLK3, DKC1, ADAMTSL4, ARL2,
MTNAP1, C9orf72, CCDC92, CCDC142, ADGRG6, TIMCC, AAMP, ASNSD1, CCDC134, ARHGEF39, EXOSC6, CITED2, CENPN, DNAJB2, ADORA1, LINC02872, CNIH1, CLSTN3, CFAP206, BICDL2, CCN2, ALPK3, ATXN7L2, FADS1, AQP6,
EID2B, CCER1, C12orf56, EPC2, CHSY3, ANKRD13C, ECI1, EP400, CCNP, C16orf95, ACAD9, ARMC2, ARHGAP40, EIF4H, ACRV1, DACT3, BACE1, CCNL1, CTRL, AXIN2, CDCA8, DHX29, CYP2A6, BLOC1S5, CSRP1,
CD6, CSTB, ARFIP1, BLOC1S1, ATL3, BRAP, ARHGAP20, DCAF6, FA2H, C3orf18, ALCAM, CASP6, CGB2, PJVK, AKIP1, ADSS1, FAM111B, AK3, DNAJC16, CD164, VMA22, ARL1, ALDH6A1, ANKRD39, ANO3,
ADRB3, DUSP11, CD82, ERMN, ANKRD19P, ANP32B, CCP110, CACHD1, ABHD6, ELL3, C14orf119, BMPR2, AAK1, ADAMTS9-AS2, CCNA2, DPF1, BCL2L12, ABCD1, DCUN1D4, ANKRD17, DOCK9, XTBD1, C1QB, DNM1, COL5A1,
AMIGO3, ARPC5, FAM111A, CASP8, ENPP1, DSTYK, BBS1, CRIP3, C19orf73, CAB39, ENTPD6, DGAT2, DYNC1I2, ADCY4, CGB7, ACER2, ESS2, CPZ, ABHD4, COPE, DHX35, DKK2, ANKK1, CYB5R1, CMSS1,
ATOH7, CREBRF, CBL, CXADR, CCDC82, EPB41L2, CORO2A, CTR9, ATF2, ALDH3A2, ABHD17C, NKAPD1, SPACDR, NOCT, EPHX1, CADM2, CKB, FYB2, BPIFA2, CPXM1, CHP1, CCS, BCAR3, AP3S1, BAHD1,
COG3, B3GNT7, ADRA1B, CEMP1, EP300, ACSL3, CPED1, EPHB6, ALKBH8, ARHGAP5, C8orf58, DRC8, CHGB, ADPRS, BTN2A3P, APOB, ERAP1, CASC2, CCDC144A, COL23A1, EPM2AIP1, ACER3, C6orf89, CEP57, CTSV,
APOA5, DOCK4, DLX3, AHNAK, ATP9A, ADORA2B, ADAMTS8, ALDH1A2, DENND3, ACY1, CNTFR, DTL, DOK2, CA9, CCDC107, BBS4, ESYT2, ATP5MG, CFAP126, DMAC2, BAK1, CCT6A, DBF4, CCDC93, AIFM2,
CFLAR, CLEC14A, C22orf46P, ADGRA3, CDC25B, ATXN2L, CHRNA5, APLF, FAM120AOS, CCNG2, AAAS, ABCC3, BANF1, FAHD2A, BCL6B, ERCC5, CDK10, CDIN1, AP1S3, COQ5, ATP5F1D, COX20, COL6A2, CLXN, CRYBB2P1,
CCNI2, ARL15, CCDC180, APOBEC3F, BBS9, CCDC85A, DAZAP1, FAM151B, DLL4, AKT1, CASKIN1, APLP2, CELSR3, CUTC, BDKRB2, CSTF3, CD276, DPF2, EZH1, ABLIM3, COMMD5, CFAP90, BCAT1, BCL2L1, CREBZF,
FIMP1, CDK5RAP1, CRABP2, CCDC102A, CYP1B1, SGF29, BTC, BRIX1, B4GALNT1, CHD2, CCNF, ANKRD46, CFAP73, ELF3, BIRC2, BRWD1-AS1, ALKBH2, ARF4, EGR1, CRYZ, ADCY1, AVPI1, DNAJC30, C15orf61, CAMLG,
CDC20B, SPMIP4, COPS7B, BMPR1A, ATP1B1, ERP29, EFEMP2, DNAH7, EPHB4, BACH2, ADAMTS20, ERGIC3, ARHGEF3, CD80, UQCC6, CD2AP, BDH2, CARS2, AKAP5, B3GAT3, COL4A1, CFLAR-AS1, CFAP97D1, CCDC87, EPB42,
ABCC4, BATF2, BAG2, CACNA2D1, ANGPT2, DPH7, AP1AR, CMPK2, DSN1, CAND1, AZIN1, ECSIT, FAM110B, ELMOD2, CSRP2, BCL7C, AK9, CYB5R4, CALCB, LINC02210, CEP162, ADSS2, EDN1, ATP9B, DMAC2L,
CLIP1, LINC02716, ACSS1, FAM241A, BEND6, ARHGAP5-AS1, AOC2, INTS15, CAB39L, EIF1AY, COL6A4P1, CTSL, COLGALT1, CYC1, C2CD2, CALM2, DNM2, ADAMTS2, EFNA4, DNPH1, ANKRD63, ARSJ, DNAJC7, ACTA2, C11orf24,
C1orf52, ZFTRAF1, DMAP1, C6orf52, DSEL, CD209, COX6A1, BGN, DDX5, FADS2, C2orf81, DYRK2, BCL2, DPP8, EML6, CDC42, AGMAT, BIVM, DCLRE1C, COL12A1, ARMH4, DPH1, COL1A2, EXOG, DIRC3,
CPT2, CRYBG1, PGCKA1, DDX19B, ABTB2, YWHAH-AS1, AIRIM, POPDC1-AS1, ATP2A2, DPP4, CRBN, HYCC1, RRM2, ACTR1B, C18orf54, ATOX1, DIRAS1, CMTM8, ALG9, CDKN2B-AS1, EML3, DDHD1, DCTN1, DNAJC24, AIMP2,
DCTD, AXL, BANK1, CDKN2A-AS1, DUS4L, DACT1, CCDC83, COLEC11, C9orf40, ERMP1, CATSPER2P1, EEF2K, DENND1C, CHUK, APH1B, ASNS, ATAD2, BAIAP2L1, TEX55, ANKRD34A, C16orf86, CMIP, ELP5, ARHGAP21, B3GNT9,
BICDL1, ERICH6, APBA1, CHRNA7, CKLF, ARHGAP29, ALDH7A1, DTX4, COL1A1, CREBBP, DDHD2, CCNK, ALG5, AFTPH, DDX27, LIAT1, COG5, DDX55, F3, CREB1, ADAM12, COQ8B, UTP25, CARD9, BOD1L1,
ACOT12, CFAP184, CDK17, CDV3, CRTC1, ATP8B2, DPY19L1, DAB1, CES4A, CPEB1, ARL8B, CLCN2, CTSD, ADAMTS14, CCNE2, ADAM11, DDX1, SLIRP-OT1, CATSPERG, EFCAB10, ADM5, ELOF1, BOLL, C1QL3, ABR,
ARSB, B4GALT5, CD300LG, CCDC40, ANKRD18A, CNOT6L, ATG16L2, BRI3, BLOC1S1-RDH5, DMD, CFL1P1, CCDC71L, CMKLR1, CD58, CAMK1D, CC2D2B, DGAT1, CDC42SE2, BBS10, ANKIB1, CCDC28B, CAMK4, DNMT3B, CSF3, PABIR1,
GRK2, CCDC106, CSNK1G1, FAM194C, BCS1L, ARF1, CCDC184, ODAD3, COXFA4L3, ACADVL, CCDC43, DEFB132, CHRM1, AMMECR1L, CETN3, ADAMTS15, ARFRP1, REX1BD, ABCD4, ERAL1, EXOSC1, SMIM29, CYP4V2, CTTNBP2, DYRK3,
ATP6V0A1, CLDN1, BMF, ENDOD1, ASGR1, APEH, ADISSP, PIERCE1, CREB3L1, COPZ1, DUSP3, ABI1, COL9A2, ATMIN, CNTLN, COL11A1, FABP5, CDC42EP1, DOCK11, CABCOCO1, DPH3, EPHB2, ABHD15, EFNB2, EGR2,
AMZ1, AKAP7, ANKRD52, CDYL2, ARHGAP19, DKK1, AP2M1, RBIS, CTDP1, ACBD4, ARMCX5, ASCL2, EHD1, ELMO2, CHST2, APOO, ARMC5, ETV6, DHRS4-AS1, AQP3, DMTN, ANP32E, AFMID, DDX18, AFF1,
COX11, CFAP61, ANKRD11, CDC123, ASIC1, DEK, CCNL2, FADS3, ALDH1L2, AADAT, CHD1L, CPSF7, FAM120A, DMRTA1, ARRB2, ARL4A, DLC1, CLCF1, CIMIP6, BPTF, EPM2A, COIL, CD59, CD2BP2, ATXN7L1,
CEP44, EIF2B3, DIO3, CTBP1, VSIR, COL21A1, ARMCX6, TMEM250, EMP2, CMAHP, DUSP10, DYNC1LI2, C1RL, CCDC80, CDADC1, COQ2, CENPL, CRYL1, CAV1, ABTB3, DUSP7, CPS1-IT1, BMP1, BBS5, C7orf57,
EPCIP-AS1, COL18A1, EEF1D, CRELD1, DLX2, COL8A2, ADRA2B, ADAM9, ABCB8, DDX50, CDC42EP4, POU2AF3, CEBPE, CATSPER4, BCL11A, ALDH3B1, BLOC1S5-TXNDC5, C4orf46, EPOR, ANKRD50, CRYM, ABCC5, EIF2B4, CREM, CNOT3,
COA5, ARPC3, ADSL, ABCD2, ADAMTS4, ANXA2R, DECR2, COQ6, AOX1, DRG2, CERCAM, CLUL1, ADAMTSL5, CIROZ, ARHGAP10, CST9, TEDC1, AGO2, CNOT11, APBB2, ANKMY1, CNTNAP5, CCR10, APOBEC3B, CD83,
CCDC90B, VCF1, PHETA2, ALDH16A1, F13B, C6orf132, DNMT3A, CTCFL, CRY1, DENND2C, COL8A1, ZFTA, EPHB3, APIP, CBR3, CDA, DNAJC25, C2CD3, ANKRD53, ATP2A3, TRIR, DAD1, CAST, YJU2, AJM1,
ESAM, CEBPG, CEP120, ADGRA2, ANGPT1, CHEK2, ARL4C, CHDH, AMIGO2, AP3B1, C19orf44, CAPN10, RMC1, AXIN1, DENR, FAM149A, ANKRD6, ELOVL2, CCDC66, ACTL8, DNAJC11, ACAP2, CARS1, ERI2, ANGPTL4,
BMPER, DDX41, DDX60, DNTTIP1, BAMBI, CDC14A, DEAF1, CYP3A7, CDCA7L, ENTPD7, ANXA2P2, BRMS1L, BRF2, VPS35L, AJUBA, DHX8, CSF1R, ACBD7, BSPRY, EIF4EBP1, CWC27, CLPB, CCDC63, ACADSB, CEACAM3,
C12orf57, ATAD1, RIMOC1, AHCTF1, EPB41L4B, CCN1, ARL2BP, BACE2, COBLL1, COL26A1, CCDC73, EIF2S1, ATP5MC1, ELFN1, BCL2L11, CYB5D1, CFAP69, CUL4A, SPRING1, EIF1, COA1, EYA4, ERP27, CFAP58, BIRC3,
BZW1, DVL1, CENPF, COL27A1, PRMT2IP, AANAT, ELP2, GSDME, ATXN7L3B, COG2, ARSI, CHRNE, CSDE1, DEFB123, CCDC127, AGAP3, FABP6, ETV5, DRD1, EMILIN1, EFHD1, C11orf86, BCAT2, CEACAM6, CCDC88B,
CLIC6, DAPK3, CLDN2, ARHGEF12, AP3M2, DCAF11, EPPIN, CYSTM1, CDC34, DUSP5, EMSY, EXOC5, DLEU1, BHLHE41, CADM1, TRAPPC14, ADA, B3GLCT, DCAF13, E2F2, C9orf50, CISD3, CTCF, BPGM, CA14,
CSK, APOBEC1, DYNC1LI1, CPN2, EPHX4, ASS1, ATP5MJ, BMPR1B, EEA1, ACTB, APCDD1L, ERCC4, DPH6, ARAP1, CEND1, PKD1L1-AS1, COL4A2, CPNE3, ELOVL1, EIF2S3, EIF5, CHAF1A, ERICH1, CFDP1, CCZ1,
C4orf33, CAMK2D, EPPIN-WFDC6, CDK15, ENY2, ATP7B, CUX1, CDR2L, CTSO, APRT, EIF2AK4, BACC1, ABCA5, CASK, CAMTA2, DNMBP, ANO9, ARRDC3, AP2A2, ASF1B, BPI, DMPK, C1GALT1, CENPS-CORT, DEPDC1B,
CHN1, DNAAF1, EHBP1L1, DYSF, DNAJB8-AS1, DLK2, ARHGEF1, CDK8, RETREG2, CCNT2, CDC42BPB, CLYBL, CYREN, ATP5MC3, ENOPH1, C2orf42, CYTH1, ATL2, CENPH, EMILIN3, CTPS1, CDKN2A, BDNF-AS, PCOTH, CCDC163,
CKAP4, ACTR3, ATG2A, CPNE5, CFAP276, COX7B, FAIM2, EML5, ACADM, EAF2, COMMD7, CDRT7, C2CD4A, CYP2R1, CLASP2, C1orf54, DRAM1, DBNDD1, B9D1, DMKN, ACTR1A, KCNJ5-AS1, CDK13, AZIN2, BCRP2,
COCH, CDH2, CEP350, NCBP3, ODAD1, CSF1, DCAF4, DEPDC1, ARAF, DDX20, CACNA1S, CCDC148, DPEP3, ERLIN2, ABHD5, EIF3J, BAIAP2, ACYP1, CCR1, ESX1, CBLN2, CTNNA3, APMAP, CIITA, C11ORF48,
CDK5, DDIT4, BOLA3-DT, APOBEC3C, ALK, DAAM2, DNAH10, DTD1, COPZ2, AKR7A2P1, C12orf71, ADAP1, C17orf75, HDHD5, CLEC12B, DDX23, CIMIP5, ARPC1A, BICDL3P, ALOX12P2, ALG2, CDC42EP2, C5orf34, ARID1A, EFNB1,
ARL2-SNX15, CACNA1C, ABCA17P, AP5M1, C1orf115, CFL1, DMXL2, DZIP3, CENPS, CAGE1, CDON, ATP1A1, MIDEAS, ABCB7, EOMES, EEF1A1, CCDC7, CNTROB, CCNJ, EHMT1, DTWD1, CNKSR3, C1QTNF1, CPEB3, COX4I1,
CD38, DTWD2, ADAM23, BDNF, ETFB, DUSP13B, COL14A1, RIGI, DARS2, CDKN2B, C1QL4, BRPF1, ARF5, CGN, F10, CFAP20, CYB561, C9orf43, EME2, B4GALT4, ADAM17, ADGRB2, CATSPERD, ABHD16B, ANKRD18B,
ADAP2, ABHD14A-ACY1, CXCL2, ASB16, CAPG, CBY3, ARRDC1-AS1, CRCP, CDS2, DAAM1, C10orf90, DNAH6, CDC37L1, AZGP1P1, STUM, C1orf122, C12orf42, EOLA2, ARL3, ACYP2, CEP135, AVIL, ACAP3, COLCA1, BLM,
C1orf174, ABI3BP, CCDC24, CACNA1H, CLCNKB, DNAAF9, DOC2GP, GOLM2, DLG4, CATIP, ARMC6, AHSG, DCAF5, NALF1, C1S, CXXC1, COG1, APPL2, MISO1, ASAP1, CASP9, MYG1, ARID2, ARID5B, ATP5MC2,
CYTH3, GPAT4, B3GALNT2, ANKRD31, COA3, ACAD8, AIG1, ALS2CL, CRY2, CDKN2C, CCPG1, BIRC7, CWF19L2, CLIC4, AP1G2, CCM2, TMEM266, BMP2K, BCO2, ADIRF, F2RL1, DKKL1, ATN1, CCL27, APP,
ASB8, F5, AMFR, ARG2, BOLA3, CDH24, ESD, ARSA, CCDC144BP, FAM13B, HAPSTR1, ATG101, CERS1, ADGRG2, ATF7, EID2, COG8, EIF4EBP3, CIZ1, ADNP, CAPN5, EIF5B, DPP3, ADRA1D, ALPL,
C1orf35, CYTL1, BRAT1, ACP2, ALG11, ADAMTS17, CAPZA2, E2F1, ENOSF1, CSMD3, DLX1, CEP57L1, EYA3, CHRND, EPAS1, DNASE1, ASB6, CSH2, DET1, CHRDL2, ACHE, EDEM2, ADRA2C, ANGEL1, AGT,
EXOSC4, ABCB6, MTRES1, CPSF1, ARTN, ARID5A, LINC01621, CPT1C, CHCHD5, EPN1, ALG1L1P, ALG10, TCIM, CLDN11, CCDC174, EDIL3, ALG6, EHD2, DHTKD1, DDX49, CHD4, ELOVL7, DFFB, CDC14B, ENTPD4,
C6orf141, CTBP1-DT, APOA1, EXT2, C8orf82, ARHGEF16, BARX2, AKAP1, CCZ1B, ERLIN1, DLG3, ESCO1, ATP13A1, CDRT15P3, BBS12, CCDC150, CBFB, ANXA11, EI24, FAAP100, EREG, CRACR2A, AGRN, CHRAC1, DCTN2,
CES3, ACSS2, ATG13, ABHD18, BASP1, DIPK2A, ATP6V0B, CLDN6, EIF3G, CADPS2, CITED4, CNTNAP4, C2CD5, COPRS, ADAMTS5, EXOC2, ADAMTS3, CEACAM5, ATE1, AARS2, EYA1, CSRNP1, DAB2IP, CCBE1, EPC1,
CFP, C1orf50, ALDH9A1, ADCK5, ARHGAP4, BRMS1, DIAPH3, DHX34, B2M, ATG12, ANKRD13D, CCNT1, CTXN1, EXOC7, EXOSC2, ERCC6L2, DDX11, ABCA7, CNDP2, ANKRD10, ESPN, DUSP4, BRD8, APBB1, EXOSC8,
LINC02913, ATP6V1F, CLCN3, BNIP3, DNAAF3, CARNMT1, CAND2, DYNC2H1, DNPEP, CYP46A1, ETF1, CEACAM1, CFAP410, CREB3L4, DDIT3, BTBD18, DHRS13, CGRRF1, DCAF15, BOC, CHST13, CAD, ASF1A, C11orf58, ALDH1B1,
ERMARD, CDK20, BNIP1, CASP7, CLMP, CDK18, CPNE4, TSPOAP1, CHD3, CNNM2, ARHGEF17, ATP10D, ELF5, EGR3, CDC42BPG, MIR1915HG, C5orf15, ATPAF2, DDX21, DRC2, OTULINL, DLL3, EEIG2, ABT1, ABCB10,
ANKRD36, APOL2, CKS1B, CDC26, DLAT, BEND3, ARF6, CREB3L2, CEBPD, CCNYL1, CORO2B, CPLANE1, CRLS1, DOCK6, ARRB1, BLID, CNTNAP1, CCNB2, CTIF, B3GAT2, DGKH, CA13, C3orf52, CCT6A2P, DRD3,
ADAMTS12, CCDC42, CENPV, ENO1-AS1, ASTL, ELOVL4, ART5, CACNG7, ANKS6, C21orf58, AASDHPPT, ACSF2, AAMDC, BHLHE40, ACOX1, CUEDC2, DCAF12, BNIP3L, CCDC85B, C17orf58, CSNK2A2, ANKRD2, UQCC4, CNNM4, MOSMO,
CFAP52, ASB2, AK5, BTG2, B3GNT8, ACTL10, AP4B1, DDX42, BCR, ANGPTL5, ENTPD2, CALR, RAB5IF, CD14, BCLAF1, ARHGDIA, AIP, DDAH2, CMPK1, AGPAT2, DDX52, CIB2, ESRP1, ATOH8, BTG3,
CELF1, BTBD1, CHCHD10, CCND1, EPOP, C1orf21, ANXA7, ARIH2OS, EXD3, C11orf16, EPHA4, ALS2, COL15A1, MIR646HG, ACKR3, C1orf220, BCL11B, CDC37, FAM117B, BAZ1A, DIAPH2, MEIOC, CD160, CENATAC, DUSP28,
BTBD7, IL40, CCDC88C, ASAP2, CASP10, ATP6V0CP3, CYTH4, EPO, FAM107A, COX7A2L, DPYSL5, CASKIN2, ADAMTS10, ETV7, DEPP1, ATF4, BRWD3, AP5S1, ERVK13-1, CPNE7, COMTD1, EXD1, DEGS1, BCAP31, IFT38,
INAVA, ATP6V1G1, E2F3, BATF3, CYB561D1, DEF6, DENND6B, DAPK2, AIF1L, AHSA1, BNIP2, CLPX, CENPO, CRYBA2, BDP1, CHSY1, BRI3BP, EPHA2, DALRD3, COL13A1, C3orf36, C1QL1, CTDNEP1, DCLK2, ASPHD1,
COL20A1, DNAJB14, CABLES2, CCDC175, ARHGAP22, ARHGEF40, CFAP68, SNHG32, BUB3, COX14, AGFG1, COTL1, CEP126, AXDND1
